# PD090009

Organism: Homo sapiens
Source: Probes & Drugs

Targets (4):
- CHRNA3 (cholinergic receptor nicotinic alpha 3 subunit): cellular pActivity 5.21
- CHRNA4 (cholinergic receptor nicotinic alpha 4 subunit): biochemical pActivity 8.92; cellular pActivity 5.8
- CHRNB2 (cholinergic receptor nicotinic beta 2 subunit): biochemical pActivity 8.92; cellular pActivity 5.8
- CHRNB4 (cholinergic receptor nicotinic beta 4 subunit): cellular pActivity 5.21
